Childhood Germ Cell Tumor
Homo sapiens, Harmonizome dataset DisGeNET Gene-Disease Associations

Link: https://www.disgenet.org/browser/0/1/0/C0279014
Set type: disease
Association: gene-disease associations curated from genetic association studies
Measurement: genetic association by data aggregation from genome-wide association and other genetic association studies

Genes (55):
AKR1C1, PARP1, TSPY1, KDR, CASP9, CSH2, LIF, SALL4, TSPY3, SOX2, MYOZ2, CSF1R, AMH, PRSS21, PAGE4, PIWIL4, DND1, SOX17, KIT, CLSTN1, CCNB1, GPC3, POU5F1, CSH1, RET,
SNAI3, FLT3, JUP, ERBB2, WT1, GOLPH3, SMUG1, AFP, ALPG, CSF3, BRAF, PIWIL1, SLAMF7, ZBTB16, PAGE1, DHDH, CISH, AKR1E2, PDGFRB, AKR1C3, TSPY10, NOTCH1, ZNF354A, GDF3, DMRT3,
DFFA, TP53, FAT1, ITPRID2, NR5A1
